Organism: Homo sapiens
Source: EHMN, ConsensusPathDB

Genes (47):
NUP35 RANBP2 NUP205 CD38 NUP210 ART3 NUP98 ART4 NUP37 NUP155 NUP42 NT5C2 NT5C3A NT5E NADK NT5C1B NUP153 NT5C1A NUP133 NUP85 NUP54 CYB5R3 NUP160 NUP62 NUP88
ENPP3 NT5C NUP58 NUP93 NUP62CL NUDT12 NT5C1B-RDH14 NUP214 ART5 NNT ENPP1 ART1 NMNAT1 NUP43 ENPP2 NUP210L SIRT6 NUP50 BST1 NUP107 NUP188 NMNAT3

Pathway: Vitamin B3 (nicotinate and nicotinamide) metabolism
